# allantoin catabolic process

Organism: Dictyostelium discoideum
Source: Gene Ontology annotations
Aspect: biological process
Evidence codes: IEA electronic annotation; ISS sequence or structural similarity

The chemical reactions and pathways resulting in the breakdown of allantoin, (2,5-dioxo-4-imidazolidinyl)urea.

Genes annotated directly (3):
- allC (allantoate amidinohydrolase): involved in, IEA
- allB1 (hypothetical protein): acts upstream of or within, ISS | involved in, IEA
- allB2 (hypothetical protein): acts upstream of or within, ISS | involved in, IEA

Identifier: GO:0000256
Synonyms: allantoin assimilation; allantoin breakdown; allantoin catabolism; allantoin degradation
Parent terms: is a allantoin metabolic process; is a catabolic process
